Organism: Homo sapiens
Source: Enrichr library PFOCR Pathways 2023
Set type: genes read from a pathway figure of a published paper
Resource: https://pfocr.wikipathways.org/

Genes (10):
CP CRK DOCK1 FRS2 GAB1 GRB2 KRAS MAK MTOR PLP2

Gene set: PMC7646179 F1
Study: PMC7646179
